PMC6547541-13059 2019 1713 MOESM2 ESM.xlsx-PageRank UP-Unnamed 17
Homo sapiens, Enrichr library Rummagene signatures

Study: PMC6547541
Set type: gene sets mined from supplementary tables of open-access papers
Resource: https://rummagene.com/

Labelled up (115):
LGALS9C, PPP1CA, SNAI2, PRR16, MYT1, TCEAL1, TXK, MLXIPL, PSMB5, TCF21, STK40, TWIST1, TSHZ1, PRKD1, MAGEL2, MEIS3, ZFHX4, PFDN5, MEIS3P2, PSMC2, NGF, SOX12, PCBP3, TBL1X, SSBP4,
ZNF394, HSF2, ZNF418, RAB26, TLE2, HAND2, NR0B1, SSBP3, ENG, POLR1C, CREB3, TBL1Y, MTPAP, SERPINE2, INS, MESP2, EDNRB, NUP93, TXN, MEF2C, INSM1, CCNQ, PSME1, THRSP, MAPRE3,
MEIS3P1, CELF4, PIK3R2, NDUFA13, TEAD3, EAPP, NANOS1, LGALS9, RPS6KA5, PAX6, CRYM, DLL4, MAP2K5, TMSB4X, SRY, SLIT3, HYAL2, NOVA1, DUSP26, TAF9, PTGIS, RGMA, HIVEP3, ZFP36L2, NEUROD1,
PRKACA, HNF4G, NGDN, MAPK8IP1, YBX1, USP2, PHB2, ELOB, NCK2, LSM7, VGLL3, F2R, HLX, SLC38A3, TSPYL2, LGALS9B, PF4, NRARP, HEY1, TRIM6, PF4V1, NR6A1, HLF, TLR4, PHF1,
NPM1, KLF9, LDB2, NDN, TCF7, SUSD4, FGF7, POLR2I, SRF, TRIP6, HSPA5, RORB, FOXP2, NKX2-2, CTDP1
